negative regulation of phospholipase C/protein kinase C signal transduction
Rattus norvegicus, Gene Ontology annotations

Any process that stops, prevents or reduces the frequency, rate or extent of phospholipase C/protein kinase C signal transduction.

Identifier: GO:0160195
Synonyms: negative regulation of PLC/PKC signal transduction
Parent terms: is a negative regulation of intracellular signal transduction
Regulates: negatively regulates phospholipase C/protein kinase C signal transduction
Aspect: biological process
Evidence codes: IDA direct assay; IEA electronic annotation; ISO sequence orthology; ISS sequence or structural similarity

Genes annotated directly (4):
- Dgkd (diacylglycerol kinase, delta): involved in, ISO
- Dgkg (diacylglycerol kinase, gamma): involved in, ISS; ISO
- Edn1 (endothelin 1): involved in, IEA; ISO
- Mir133a1 (microRNA 133a-1): involved in, IDA (occurs in regular ventricular cardiac myocyte) PMID:23166348
